abnormal mineralization disorder
Homo sapiens, GenCC gene-disease validity submissions

Identifier: MONDO:0800096

Genes (1):
- CASR (calcium sensing receptor): definitive (semidominant, Natera)
